# SRP-dependent cotranslational protein targeting to membrane, signal sequence recognition

Organism: Caenorhabditis elegans
Source: Gene Ontology annotations
Aspect: biological process
Evidence codes: IBA biological aspect of ancestor; IEA electronic annotation; NAS non-traceable author statement

The process in which SRP binds to the signal peptide in a nascent protein, causing protein elongation to pause, during cotranslational membrane targeting.

Genes annotated directly (6):
- F37F2.2 (putative signal recognition particle 19 kDa protein): involved in, NAS PMID:40377270; IBA
- srpa-72 (Signal recognition particle subunit SRP72): involved in, NAS PMID:40377270
- F25G6.8 (Signal recognition particle 14 kDa protein): involved in, NAS PMID:40377270
- F21D5.7 (Signal recognition particle 54 kDa protein): involved in, NAS PMID:40377270
- srpa-68 (Signal recognition particle subunit SRP68): involved in, NAS PMID:40377270
- ZK512.4 (Signal recognition particle 9 kDa protein): involved in, NAS PMID:40377270

Genes annotated directly: involved in, IEA (5):
srpr-2.2, F44A2.13, srpr-1.2, srpr-1.1, srpr-3

Complexes and other annotated entities (1):
- Signal recognition particle: involved in, NAS PMID:40377270

Identifier: GO:0006617
Synonyms: signal sequence recognition during SRP-dependent cotranslational protein targeting to membrane; SRP-dependent cotranslational membrane targeting, signal sequence recognition; SRP-dependent cotranslational protein-membrane targeting, signal sequence recognition
Parent terms: is a protein-containing complex assembly; part of SRP-dependent cotranslational protein targeting to membrane
